# crystals

Organism: Homo sapiens
Source: Harmonizome dataset GeneRIF Biological Term Annotations
Set type: biological term
Association: gene-biological term associations from literature-supported statements describing functions of genes
Measurement: association by literature curation

Genes (111):
ABCC1, ACLY, ADPRH, AGK, AIF1, ALOX5AP, ANKH, AOC3, APEX1, APLP2, APRT, AR, ARCN1, ARSA, BMPR1A, C5, CA2, CCL2, CCM2, CD46, CD59, CDC25C, CFTR, CHID1, CNNM2,
CRADD, CSF2RA, CST3, CYP4V2, DCLK1, DDB1, DHX8, DPP10, DPP4, DUS2, ENO1, EPCAM, ERAP2, ERCC8, FAF1, FBXO44, GDF5, GIMAP2, GOPC, GRB2, GRB7, HBB, HLA-B, HLA-G, HNRNPK,
HSPB1, IFT57, IGFBP1, IL1B, INS, ITPA, KIN, LGALS1, LGALS4, LGALSL, LILRB2, MAD2L2, MIP, MMP1, MMP20, MMP3, NECTIN4, NMRAL1, NUDT1, OSTF1, PADI3, PAIP1, PALS1, PDE12, PDP1,
PDP2, PILRA, PIM1, PLEC, PLN, PPARG, PRCP, PRKCA, PTGS2, PTK2, PTPRN, RAB6A, RAD23A, RB1, REV1, REV3L, S100A7A, SET, SF1, SHARPIN, SKP1, SORD, SPP1, STK3, SYT5,
TEC, TF, TTR, TXNIP, TYMP, UBA5, VCAM1, VCP, VDAC1, WARS1, XYLB
